# GLIS3 (GLIS family zinc finger 3)

Organism: Homo sapiens
Source: ChEA3 tissue library, urinary
Content: genes co-expressed with the factor in samples of this tissue

Co-expressed genes (300):
GEM, ADAMTS9, SNX9, ABCA1, FAM180A, STC1, SIK3, LRCH1, RP11-872D17.8, ICAM1, RP11-589M4.4, HIVEP2, AKAP13, TGFB3, STAT5A, ARID5B, RORA, GS1-115G20.2, RP11-1113L8.6, MTRNR2L6, PDE3A, IL1R1, SGIP1, ZEB2, SUSD6,
SLC12A6, MAMLD1, ETS1, CTD-2562G15.2, CH25H, SHROOM4, PMP22, MEDAG, CMAHP, IL6, ZNF415P1, ZEB1, TPSD1, JMJD1C, CSGALNACT2, CNST, ZSWIM6, MAML2, ADRA2A, WWTR1, PCDHGC4, RPL23AP55, RPS27P16, PILRA, PALM2AKAP2,
RPL36AP33, LMO7, ZC3H12C, IL2RA, PDE8A, CREB3L2, NFKBIZ, CTC-287O8.1, CACYBPP1, PPP3CC, SEPTIN7P1, FMNL3, VMP1, MMP19, BHLHE40, CSF3, NFKB1, SELE, RPL35P3, RPL7P18, VDAC2P2, IGHEP2, HBP1, CCSER2, YPEL2,
SYNE1, SLC43A3, RP11-1060J15.3, DENND3, KMT2E, EBAG9P1, RPL7P25, CYLD, TIMP1, ADAMTS4, CTC-788C1.2, CTTNBP2NL, INHBA, ITGB8, SLC41A2, LMCD1, RP4-576H24.2, KCNN3, DOCK10, RP1-261D10.1, ELK3, TNS1, ITGAX, ATP10A, PODN,
RP11-367H5.8, HIVEP1, HIPK2, RBPMS, AGKP1, IL1B, PITPNC1, PTPRJ, RP11-510P12.1, PDE4B, ARRDC3, NAV2, EIF4BP2, CYP2F2P, CTB-79E8.3, PHB1P17, NFIB, SAMD4A, TCP11L2, CYCSP38, ASAP1, EDNRB, NFKBIA, NRP1, OR52K2,
CRISPLD2, BNC2, RP1-128O3.5, CXCL2, CCDC42, VEZF1, PIK3AP1, MSN, LHFPL6, IL10RA, IRF2, PTGS2, AC064836.3, LRRK2, S1PR3, HMGB1P13, RP11-383J24.2, TNFAIP6, TRAF1, SUMO4, AC007237.2, GPR84, MTATP6P20, RP11-249L12.1, MTCO2P31,
PRG4, AC013404.1, AK3P5, TNFAIP3, LHFPL2, MTND1P14, PIK3R5, RP11-14I17.1, CACNA1C, BPIFA4P, RP11-114M1.3, PLAUR, RPL36AP41, OR51B6, ERN1, RP11-526I8.2, MYO1E, PARVA, DNAJC19P8, AMPD3, MARK3P3, HIF1A, HNRNPA1P53, CTD-2008O4.1, DOCK4,
RP11-72K17.1, FEM1C, COL15A1, TARDBPP2, NDUFA5P2, CCL3L3, SSXP10, ACTL9, MTRNR2L2, HDAC4, RP11-6J24.3, OR1I1, TRGV8, RASD2, RP1-69B13.2, OR6C65, DGAT2L6, MTCO1P54, RCC2P6, CMA1, RPL21P8, AL358113.1, LRRFIP1, CHSY1, RAB28P4,
ZHX2, POLR3DP1, ZBTB38, AC007204.3, RP11-810F22.1, H2ACP1, BTBD7P2, OR4C9P, EEF1A1P37, CTC-457E21.4, RP11-89A16.1, OR1D2, CREB3L1, PRDM1, CLIC4P2, GAB2, CST7, MTND5P2, GPR119, RP11-274J7.3, IFNA6, MTND5P6, GPR4, NGF, OR5F2P,
MRPS36P2, RP11-25L5.2, AC005262.4, ADCY4, NACAP2, RAC1P8, PTMAP6, JAK1, MTATP6P18, RAB28P3, ETF1P3, RP11-50I19.1, CLMP, AC004824.1, AC004824.2, RPS12P31, AC009237.13, RP11-60E8.3, HIGD1AP8, MTCO3P35, FAM170A, FRG2DP, TPO, RPL7P32, RPS2P44,
CLEC12B, BAK1P1, RP11-102D18.1, ELF1, MTCO3P31, RP11-45J1.1, RP11-226P1.1, TRIM64C, HMGB1P37, SASH1, SPRY4, SLFN14, APBB2, MTND2P4, AC108463.2, RP11-639E23.1, OR13C1P, HMGB1P26, FGR, RP11-292K15.2, SSC5D, OR13C8, CTSG, OR9G3P, PDLIM1P4,
JAML, NCOA7, FICD, GSTA9P, RPL31P33, OR2T6, MTRNR2L8, OR1N2, OR1E2, PHLDB2, RP11-797J4.1, CTD-2119L1.1, RP11-626I20.2, KDM7A, RP11-391L3.5, PHF5AP1, SIGLEC6, LL22NC03-80A10.11, OR7A18P, NPM1P51, ELL2, RP11-562A8.1, ADAM12, IL9RP2, CCR5
